hypogonadotropic hypogonadism 1 with or without anosmia
Caenorhabditis elegans, Alliance of Genome Resources disease annotations

A hypogonadotropic hypogonadism that has material basis in mutation in the KAL1 gene on chromosome Xp22.3, sometimes in association with mutation in another gene.

Identifier: DOID:0090094
Synonyms: ANOS1-RELATED CONDITION; HH1; hypogonadotropic hypogonadism 1 with or without anosmia (Kallmann syndrome 1); KAL1; Kallmann syndrome 1; Kallmann syndrome type 1, X-linked
Parent terms: is a X-linked recessive disease; is a Kallmann syndrome
Evidence codes: IEA electronic annotation

Associated genes (1):
- kal-1 (WAP-type 'four-disulfide core): implicated via orthology, IEA based on ANOS1 (Hsa)
